# high molecular weight kininogen binding

Organism: Candida albicans SC5314
Source: Gene Ontology annotations
Aspect: molecular function
Evidence codes: IDA direct assay

Binding to a kininogen of high molecular mass.

Genes annotated directly (5):
- TSA1 (thioredoxin peroxidase): enables, IDA PMID:22074954
- ENO1 (phosphopyruvate hydratase): enables, IDA PMID:22074954
- PRA1 (Pra1p): enables, IDA PMID:22074954
- HYR1 (Hyr1p): enables, IDA PMID:22074954
- ALS3 (adhesin ALS3): enables, IDA PMID:22074954

Identifier: GO:0030985
Synonyms: HK binding; HMW kininogen binding
Parent terms: is a kininogen binding
